# Abnormal Response To Novelty MP:0003107

Organism: Mus musculus
Source: Enrichr library MGI Mammalian Phenotype Level 4 2024
Set type: genes associated with a phenotype
Resource: http://www.informatics.jax.org/

Genes (25):
Iqsec2 Mecp2 Cdh23 Nexmif Chrnb2 Htr5a Elfn1 Hipk2 Fmr1 Baiap3 Ap1s2 Tusc2 Eef2k Shank3 Npas3 Serpini1 Nat8l Ophn1 Dolk Tmem59 Arf4 Slc18a2 Il1rapl1 Shank2 Espn
